# trimetaphan

Organism: Homo sapiens
Source: DrugCentral

Targets (4):
- CHRNA10 (cholinergic receptor nicotinic alpha 10 subunit): ion channel
- CHRNA3 (cholinergic receptor nicotinic alpha 3 subunit): antagonist; mechanism of action; ion channel
- CHRNA7 (cholinergic receptor nicotinic alpha 7 subunit): ion channel
- CHRNB4 (cholinergic receptor nicotinic beta 4 subunit): antagonist; mechanism of action; ion channel
